Organism: Homo sapiens
Source: Enrichr library ARCHS4 Tissues
Set type: genes most highly and specifically expressed in a cell line or tissue across uniformly processed public RNA-seq samples
Resource: http://amp.pharm.mssm.edu/archs4

Genes (2314):
SMOC1, ZNF658, ZIC5, ADGRV1, PCDH8, RALGPS1, LRP6, FAM43B, PCDH1, STPG2, PGAM1P9, H2AC16, FZD7, PAQR5, SPAG17, CNTNAP4, ZBTB45P1, GRM2, MTNR1A, DNAJA1P5, NR2F1, BTBD8, WNT5A, ELOVL4, SMG1P1,
FDX1P2, LDLRAD4, HLF, TACR2, PPFIA2, LBX1, KIAA1549L, H4C6, SIPA1L2, DCLK3, NRXN2, DISP3, DYNC2H1, NEUROD4, H2AC15, HMGB3P22, SYN2, PCDHGA6, PTPRD, TBC1D9, PCDHGB3, PPP1R11P2, IFT70A, CYP4X1, HECW2,
IGF2, IGSF11, TPTE2P1, HNRNPMP1, KCNE5, H3C3, CECR2, MEGF10, ZNF385D, PCLO, ZNF711, MTCO1P46, TTBK1, ZNF138, FGF9, TUB, ZNF311, DNAJA1P4, NLGN3, SEZ6L, BBOX1, CDKL2, LRP1B, HBG2, H2AC7,
THSD7A, SKOR2, KNDC1, FREM1, HBG1, PAX2, OR2L8, FAM133A, GRID1, DSCAML1, TRPC3, EBF3, SCN3A, PRTFDC1, RNF148, CUX2, TMEM132A, ZNF569, BMPR1AP1, GUSBP1, IFT140, H2BP1, H4C4, ZNF782, CA10,
GRIN2A, FCF1P5, H1-3, PCDHGA7, HEY1, MTCO1P28, CCNB3, CDH9, NCAN, AKR1E2, SUMO2P14, SLITRK1, ZIC2, ZNF887P, PCDHGA5, LIN9, CNTNAP2, PCDHB17P, HTR1A, CFAP47, H3C15, PCP4L1, ENPP6, MROH9, SPMAP2L,
CHCHD3P2, INTU, USH2A, ZKSCAN2, LAMA4, IPO11, GDF10, CRACD, TAFA1, MAGED4B, EXT1, SLC35F4, EFL1P1, ZNF521, GUCY1A2, SCARA5, APOB, ADAMTS9, CEACAM7, SNTG1, LAMA1, SMG1P3, ZXDA, GALNT8, FAM181B,
HMGB3P7, PHB1P6, NOVA1, CNTNAP5, LEMD1, IFITM10, EN2, SNRPGP18, SPTBN4, RUFY3, GNRHR, FAXC, GRID2IP, OR2L3, MAGEE2, GPC6, TCP10L, NPM1P43, GRIN2B, MAPK6P3, NPSR1, ADGRF5, WDR17, ADAMTS7, VN1R108P,
FGF13, H3C13, ELMOD1, KCNA6, FHL5, PDE4D, LRRN1, CAMK1G, SHISA6, APOBEC4, ITM2BP1, NDUFA3P2, CLSTN2, MARCHF4, KRT8P41, ASCL1, LRRC49, TFAP2A, CIBAR2, MEX3B, H4C2, LGR4, CPEB3, SLC22A15, GLT1D1,
CLDN5, FAIM2, DNER, LVRN, WFDC12, GMNC, NRK, SHD, MDFI, PLCH1, TMPPE, ITGA8, PTCHD3P2, FBXO47, LNX1, ADAMTS16, CDHR1, HPCAL4, SLC26A7, EPB41L4B, ADAMTS15, TAS2R19, ID4, BTBD3, RARB,
TH, GABRB1, CDCA4P1, IRS4, GAD1, LRRTM3, MROH2A, PCDHGA4, FGF19, TNPO1P1, LRRC4B, RERGL, HPCA, RPL23AP23, PLCXD3, IL17D, HCN4, DOK5, DCX, PTPRT, SSTR2, NDST4, FZD1, ZNF35, FAM27E3,
ZNF652P1, ID1, QRFPR, DUSP15, HSPA12A, LIN7A, MACROH2A2, TMEM232, PSD2, TIAM1, TENM2, LRRC37A3, PCDHB13, ACTG1P16, KCNK9, SLC35F3, OSBPL9P4, PRKAA2, RTN1, ILDR2, KCNV2, DAB1, CELSR3, NECTIN3, GPR19,
HDAC1P1, PROX1, ZBTB10, TRIM2, GPR135, SHROOM2, ELAPOR2, PLEKHG1, EPHA7, RBM15, VAT1L, MINAR1, DACH1, PARGP1, PMS2P2, CAMK4, SPTA1, CCDC140, ELFN2, CDH18, DUSP26, ELOA2, PDE1A, LRRC7, BMP5,
ZNF235, PCNPP1, RAET1L, OR2L9P, ZKSCAN7, ZNF79, DOP1A, RELL1, ADAM20, FOXJ1, TSPAN18, ANGPTL2, CTAGE12P, EFNB3, CYP26C1, SNRPGP4, GRM8, SGCE, ANKAR, CACNA2D2, COL21A1, ZNF354B, HRNR, ANAPC2, ABCC8,
COL12A1, MESTP1, CELSR2, SLC30A10, IL7, UNC80, CRB2, ECM2, FRMPD2B, ZNF678, RALYL, SHISAL1, RPL17P19, OR2AG1, PCDHGB5, TAS2R30, NEO1, GABRB2, MEGF11, C4B_2, THAP12P8, CDH7, KCNT2, ZIM2, FKBP1AP2,
WNK3, NTN1, DRAXIN, ERCC6L2, TMPRSS11D, BAHCC1, SOX3, HEPH, KLF12, WDR74, H2BC3, MMP16, HBA1, NFASC, INSL4, COX6CP17, CSKMT, NTRK3, GLTPD2, FNDC4, TAGLN3, PCDHA7, DPYSL5, KBTBD11, ZBTB41,
CFL1P3, SLC7A5P2, SNCAIP, MDGA1, RIMBP3, CDK14, RBM14-RBM4, KLHL35, CLYBL, AKAP14, SUMO2P17, PAICSP4, BICD1, JPH3, EIF4E2P1, HFM1, BMS1P17, ZNF287, PCP4, ROBO2, MALRD1, STK32A, ANO4, KCNMA1, TBC1D26,
ELOA3P, FRZB, WDR72, CRMP1, FBXO8, CHRNB2, PPP1R42, MYCL, SETBP1, H1-5, MAPK8, DNAH14, IFT70B, FZD3, GPR12, KCNA3, CNTN4, RTTN, SLC26A3, TBCAP2, COL13A1, ANKRD20A3P, FAT4, SOX8, DLL3,
BHLHE22, NBEA, TENM4, EXTL1, NETO1, GRIA2, CCNL2P1, DPF3, MB21D2, DCLK1, RHCG, EDDM3CP, PLA2G10, CACNG5, PCDHGC4, ZNF823, H2BC13, GABRG3, SLC17A8, ADAM12, GFRA2, NMBR, LNP1, ZNF804B, JAKMIP3,
ST8SIA2, CTNNA2, OIT3, IRX1, H2AC6, TAFA2, HBM, SCRT1, CCT7P2, SYNDIG1, FRRS1L, AMER1, UST, CACNA1B, FREM3, HSPA8P19, IQUB, SOX5, ADAM3B, SLC17A6, DNAH7, MAPK8IP1, PPP2R2C, TMPRSS11A, KLHDC8A,
CCT4P2, SLC6A1, UBASH3B, CSRNP2, NUDT19P4, DKKL1, ARPP21, MSANTD3-TMEFF1, LPL, DLG2, EFCAB7, FGF20, TMPRSS11GP, TRPS1, GRM7, SYT1, DCLK2, TRIO, ROR2, SORCS2, CACNG4, KIAA0408, ADGRF3, MAST1, NDNF,
CHL1, H2BC20P, CD163L1, ANK1, RBM17P3, LCORL, TDRD6, SPON1, DNM3, CYP3A7, ABLIM3, NTF3, GDAP1L1, RPEP1, SERTAD4BP, VCAN, PACSIN1, HCRTR2, FRS2, F13A1, SLC6A13, ADCY8, SYT13, IL34, NDUFB4P2,
CSPG5, PCDHB3, LRIG3, ARHGEF28, PCDH19, CTNND2, PTPRK, TBC1D16, ZC3H12C, COL5A2, ELOVL2, EEF1A2, PCDHGC3, ZFP37, FIGN, H2BC21, TLX3, NCS1, ZNF572, YIPF7, SLC18A3, GOLGA7B, SAMD14, ATP1A2, DSCAM,
SEMA3D, ADD2, GPM6A, PCDHGA11, SERPIND1, H1-12P, FAT2, RORB, CHST15, PREX2, JAKMIP1, MORF4L1P5, OMG, KHDRBS2, IGKV3-7, MIPOL1, LSAMP, NOPCHAP1, ADGRL3, PTPRR, ST18, SLC8A1, H2BC15, H2AC25, NRG3,
BCAN, SGO1P1, KIAA1328, MGAT4C, CTNNA3, NID2, ZNF420, ADAM11, ARVCF, IMPA1P1, RNF169, ZNF790, VGF, CDH4, HTR2C, ZNF879, CDS1, ZBTB20, ZNF48, CRYBG3, SRMP2, ADCY1, TNR, NHLH1, AMOTL1,
H3C11, SAMM50P1, PALM2AKAP2, PTPN20, MUC17, ANK3, HCG22, FSCN2, ALG1L9P, ADAMTS5, CLCA1, NALCN, GAS2L3, CNTN2, DMD, PLPPR1, H1-2, CBX2, KIAA1755, MUC12, DRP2, RBBP8P1, DOC2B, NANOGNBP2, BNIP3P27,
BAALC, HOMER1, NLGN1, NTNG2, MYT1, RUNX1T1, LRP1, ZNF781, CYP39A1, H2BC12L, RTL9, TTK, ATP6V0E1P1, SYNE1, ANKRD36C, CBLN2, GABRA4, SOSTDC1, ZSCAN12P1, PRR18, SFR1P1, KRT8P26, NXPH1, PLD5, SH3GL1P1,
PCDHA2, DEPDC7, TSPOAP1, FRMPD4, ASTN1, C2CD4B, RCBTB2, FREM2, CNKSR2, DLGAP1, HCN2, RASEF, FBXL2, MRPL37P1, CHST8, PLXDC2, MTCO1P42, GRM1, ARHGEF25, KIF5C, EIF4BP8, PCDHGA9, BARHL2, KCNC1, ARMC8P1,
TMEM132C, FBXL21P, B9D1, ADCY9, SLC32A1, RPL35AP31, CD177, CDK5R1, MATN1, ZNF214, DPYSL4, KCNK12, CADM4, BMS1P22, WDR49, MTUS2, CARMIL3, MEX3C, FRY, CALR3, IL17RD, SMIM13, ABCG2, IGSF10, GPRIN2,
ZNF606, KCNQ2, HECTD2, NTRK2, ZNF441, DPP10, GSTCD, MGAT3, SYNPR, MAPT, H3C12, MN1, LY6D, TRPC5, SETP10, TFAP2B, PKIA, AKAP6, RADIL, FOXO3B, ADAMTS6, NEUROD1, ITGA9, RBM22P4, TRAM1L1,
TAS2R46, ZDHHC22, COL25A1, ZNF91, NECAP1P2, ZNF423, LY6H, PTH1R, AQP8, SLC6A15, LAMA3, DNM1P51, PHOSPHO2, RNF150, TBCAP1, CLCP1, JCAD, MCC, LINGO1, KRT8P13, H3C10, LIPF, SLC22A8, ASAH2B, TAS2R3,
CALY, FOXL2, DPY19L1P2, PCDHGC5, STUM, RGS8, HDX, DTNA, WFIKKN2, FOXQ1, CNTFR, NELL2, GPR37, PLCB1, XPR1, MAPK10, PLLP, ZIC3, ZNF355P, PCDH9, FAM90A20, TRHR, PPP1R14C, ASCL5, ZMAT4,
INSM2, ZNF883, ZNF132, LRFN5, NGB, TTC9B, NEXMIF, NSG1, H2BC6, DLG4, HSPD1P11, ZNF709, ALOXE3, APCDD1, GRIA1, ODAD1, TMPRSS11CP, ZNF17, SH3GL3, RANBP3L, NDUFA3P1, RPL21P109, GAS1, ARHGEF33, EOMES,
NWD2, CACNA1G, NEFL, HS6ST3, PCBP3, PLCG2, BNIP3P9, ARHGAP11B, ZFP3, RBMX2P1, L1CAM, OR6A2, RIMBP3C, GTSF1L, DCDC1, THAP2, CPSF1P1, VDAC2P1, KRT8P4, RASD1, TTC33, PTPRS, ZCCHC12, CBX3P3, SPOCK2,
AP3B2, EDIL3, PCDHA6, FAM171A2, OLIG3, PGAP1, BBS10, DIO3, FAM186B, ADAM7, KLHL3, PLPPR3, BNIP3P40, KCNMB2, VWF, PCDH18, COL6A6, ANKRD34C, PRRG1, COLGALT2, SLC1A2, ASIC1, RBMXL3, LYVE1, GALNT18,
LRRC9, CADM3, PELI2, MSH4, MYBL1, CROCCP4, PSG1, CXXC4, CFAP206, PAWRP1, ELOA3DP, IL1RAPL2, NLGN4X, RSU1P3, PANX1, RHBDL3, DEFA3, TENM3, USP17L11, UGT1A7, PWP2, GABRA2, NYAP2, BRINP2, HYDIN2,
RAD51AP1P1, RNGTTP1, SPOCK3, ENO1P2, ZNF648, KLHL1, OR2X1P, KNOP1P2, ZNF34, PCDHA13, H2BC4, GARNL3, CRB1, ADGB, SORCS3, RNF182, SLN, CLK3P2, INSM1, CDH12, VSTM2A, IL1RAPL1, CHP2, LHX1, LRRIQ3,
GRIK1, UBE2Q2P6, ADGRL2, UNC79, RGL1, APBA1, GPRASP3, EIF1AXP2, CELF3, PCDHA8, VDAC1P3, AFF2, TRIM36, MEX3A, CRIPTOP5, ZP3RP, DNAI7, SLC9C2, LRCH2, MUPP, ISLR, SLC4A10, GPR156, COL4A6, EGFEM1P,
KERA, ZNF510, KLHL4, TRDV3, PABPC1P11, POM121L14P, KRT20, GRIN2D, PPP1R16B, TMEM178B, ASS1P11, RBM12B, MYOD1, ZNF248, AMOTL2, NETO2, SGCD, STOX1, KCNK10, GLRA2, NPTX2, CACNA1H, LARP1P1, NLRP14, USP17L6P,
DOCK9, PHYHIPL, GABRA6, SLC9C1, POGLUT2P1, SCRT2, ABCB5, ARNT2, SFRP1, KCNQ3, ETV1, CDR1, PLCB4, HSPA13, ADCY5, NRXN3, ZNF254, H2BC11, AMMECR1LP1, IRAK1BP1, RGS7, H2AC14, GLCE, GCK, GPSM2,
AXDND1, KLHL29, RYR3, PLPP4, KCTD8, PCDHGB2, ATP9A, ZNF227, LRP4, PRDM8, SIAH3, LANCL2, KCNA2, CALN1, RPL21P32, USP17L1, DZIP1L, SHANK1, NRSN1, DCC, HTR2A, TEK, NUS1P1, GJA1P1, C11orf16,
DGKB, ADAMTS19, GASK1A, SERPINI2, CSDC2, ENC1, PRPH2, HMGN2P35, TLL1, GSTM5, TRIM17, PAX6, MAJIN, PTPRM, H4C1, H4C13, GOLGA2P7, ALAS2, STMN4, INA, LRRN3, AJAP1, GNAZ, H4C5, FAM181A,
H1-4, PHOX2B, TET1, CACNG2, SYT3, SEMA6A, TSPAN7, QRICH2, KRT8P29, LCA5, KIF1A, FNBP1L, MKRN5P, MRAP2, TTLL11, MYH7, GALNT17, GABRG1, ZBTB18, MTNR1B, ZNF565, HMGN2P38, TIMM9P2, PROCA1, GPRIN1,
ROBO1, RIMKLA, SFMBT2, RGS7BP, AADAT, H3C6, MANEAL, HES5, SNAP91, IPMK, KIAA0319, DGKH, RELCH, BMP2KL, HES6, OR2L5, MFAP3L, CACHD1, SLCO1C1, B4GALNT1, SYN3, ZNF454, ZFYVE9, ADH5P3, PLXNC1,
TMEM179, KCNH7, SLC6A9, H2BC26, CDH11, ZNF681, EPB42, KRTAP5-7, SLIT2, TCIM, PCDH10, HMX1, CACNA1C, SPRN, CDH10, FMO2, CHRM3, PCDHB10, CTAGE14P, AHSP, PCDHB15, GLYATL1P2, MAB21L1, TCAF1P1, SEMA6C,
CCDC166, RNF180, GNG3, WNT7A, CDHR5, BLID, LRRC14B, TAS2R50, ATP1B1P1, FRG1KP, PCDHGB7, TSPAN9, TMIGD1, PROKR1, GRIA3, DEFB109B, FBLL1, OR2AK2, SLCO5A1, ANKRD50, LMO3, RPL21P71, SLC25A27, RERG, CNTN5,
SLITRK3, RAB11FIP1P1, COL4A1, PCDHGB6, AXIN2, PCDHGB9P, SLC10A5, KATNAL2, PDIK1L, ZNF638, SETSIP, PTPN13, CYP2T3P, ATP1A3, PPM1L, SNRPCP4, EPHA8, EPB41L5, AGPAT4, THAP12P2, MAGEL2, POU3F3, PAPPA2, FBXO30, ADCYAP1,
NKAIN3, FSTL4, B3GALNT1, DOK6, CAND2, BSN, PCDHGA3, TMOD2, LPA, KLRC3, EYS, ANKRD30BL, RASGEF1C, KDM4D, WDFY3, TNXB, CACNA2D1, PCDHGA8, PAX3, IMPDH1P11, ASXL3, PTN, NKAIN2, RPL12P15, SGCZ,
CALCB, SARM1, NID1, BMS1P7, SETP5, CERS1, ABCD2, BMPR1B, BRINP1, INTS6L, NCKAP5, EPHA6, KCNS2, SAMTOR, CAMSAP1, IRX2, CYCSP29, HINT1P2, PDE10A, TRUB1, CA1, ZFPM2, RAB3C, LRRC4C, NTN3,
ZNF736, GAPDHP16, SHANK2, TLCD4, RAB6B, GDAP1, KRT18P18, ZNF566, TUBB2B, AMER3, SLC1A3, H2BC5, ADAMTS10, KCTD12, TRIM67, PCDHB8, SKIDA1, GJB6, RYKP1, DAB2IP, KLF7, MSRA, PIRT, RNF175, NOL4,
COX6CP13, ACAP3, PRMT8, DNAJC6, ZSCAN23, AFAP1, ARHGAP5, AGTPBP1, ALX4, LMO7DN, GALNTL6, PPM1E, RSPO2, PLK5, OTX2, VSTM2L, PAG1, NKAIN4, RIMS3, BRINP3, TMEM59L, CCDC7, ZRANB3, HMGN1P12, TCP11L1,
SP5, APC, ENPP7P5, CASTOR3P, SMG8, HTR1DP1, IQCJ, RBFOX2, PCDHA1, CX3CR1, SV2B, ANKFN1, CEP85L, ENTREP2, SPRY3, SLC22A6, NAP1L5, ITIH2, KCND3, DDX18P5, NR3C2, BRSK1, CSH1, FANCB, BRSK2,
FOLH1, RAD23BP1, LUZP2, ATP8A1, VWC2, RFX4, RNF138P1, MYO16, POU3F4, CCT6B, GPR22, SPATA7, ELAVL3, H4C9, H2AC8, ZFHX2, ATP6V1G1P6, ALDH1A3, PMP2, GPR34, SRRM4, COL20A1, TRIM43, GABRB3, NKD1,
NEK4P2, ANKRD30BP2, TRH, LHX9, NAP1L3, DMAC1P1, SMPD3, ESRRG, PYGO1, H2BC18, GJA6P, FOXP2, H2BC14, PCDHGA2, TMTC2, ALG1L11P, RFESD, YPEL4, TMED11P, OLFM1, TANC1, ASB14, ANKRD7, CSMD1, PDGFRA,
KIF26B, MAB21L2, AKAIN1, ABCB4, RPA2P3, B3GALT2, DIXDC1, MUC2, LRATD1, TAS2R15P, PVALEF, PCDH8P1, PTCH2, CNTN3, GNA14, NUDT11, VENTXP6, CSPG4P11, PTPRG, RNF133, GAL3ST2, SYT2, GGT3P, QRSL1P3, CUL9,
MYCN, PKD1P1, RPS20P5, LRRC17, GPR149, RIMS1, COL3A1, GPRASP1, PRR35, SNX18P4, TXNRD3, PKDCC, SMIM17, ZNF285CP, CSMD2, HYDIN, UBE2QL1, ZFP28, THSD7B, CDH2, REEP1, GRIK3, PTP4A1P3, TUBB3, PAK3,
TAF13P2, RORA, MMP15, SYT16, FGF1, ELOA3BP, GOLGA2P10, TDRD5, MRPS6P2, SMTNL2, LYPD1, C2CD4C, SCN2A, DACT1, FBN3, GRM3, LONRF2, PLG, SLC8A2, H3C1, RUNDC3B, FGF14, FBXL13, ANK2, NSG2,
SLC35G1, PRRX1, ADAM18, FUT9, KCTD16, DDX3P1, SLC16A14, ABAT, ACTG1P18, LURAP1L, ZNF586, IGSF21, KCNK2, KCNAB1, SLC2A3P1, ATOH1, KRT8P39, HADHAP1, CCSER1, SORCS1, H3C14, CPLX2, KATNAL1, PDZRN4, ZNF697,
ZNF233, CNR1, DIP2C-AS1, SKOR1, WASF3, SMG1P4, KIF5A, RYR1, AUTS2, OFD1P17, TMEM196, IGFBPL1, CLCN4, CACNA1E, FAT3, NDRG4, GPR161, ZNF536, ZNF730, RNF144A, WSCD2, APBB3, NXPH3, PFN4, TMEM132D,
CNTNAP3P1, MKRN3, EML2, CEP112, ELAVL4, SRRM3, NDUFAF4P4, GABRA3, ZNF221, RBP2, R3HDM2P1, RASGRF1, CSPG4P10, CYP2D6, PLP1, OPCML, ZNF385B, VDAC1P7, MLC1, ARFGEF3, LRRC45, SHROOM3, SLC25A18, NRN1, CRYBA1,
ARL5B, MMD2, SLC22A17, NMNAT2, NAA11, SDR42E2, SLC35E1P1, TMEM100, CYP2C8, SLC8A3, TMEM121, DGKG, H2BP2, ZNF804A, DDX43P1, COL4A5, FRAS1, KIF21B, CLVS2, PSD3, KCNB2, SYCP2L, TLN2, SUDS3P1, TMEM35A,
KCNN2, CRHR1, FBXL19, USP43, RAB3A, GAPDHP42, EIF4E1B, FSBP, TMEM107, PTENP1, CLVS1, PCDHB5, EPHA3, MPPED1, ARMC2, CCDC136, MPP2, CYP26B1, GGTA2P, HERC1, MSX2, ZBTB12, NHLH2, RIPPLY2, HNRNPA1P29,
STH, CPLX4, OSR1, PCDHB14, SDR16C5, SULT1C4, ZNRF2, C1QTNF4, GAP43, PENK, FLRT2, MESP1, ADRA2A, TTN, FTH1P24, PNMA8B, KLHL23, DST, MYT1L, H3C7, TAS2R63P, PEG10, MZT1P1, NEUROG1, NPM1P14,
LINGO2, RPL21P43, N4BP3, MEIS1, ANKRD30BP3, GALNT13, C1QBPP2, ZDHHC21, FAT1, GUCA2B, PCDHA11, PTPN2P2, AKIRIN1P2, PRRT4, SPTLC1P1, ENPP7P4, NPTX1, SERTAD4, FZD10, CCDC3, RPL12P31, DUTP7, PRSS51, CYCSP38, TXNDC16,
H2AC9P, FAM13C, KALRN, INSYN2A, CORO2B, GRHL1, ARK2C, DGCR5, NNAT, NEUROD6, ANGPTL3, ENKUR, AMPH, KLHL31, RASSF10, ZNF25, GNAO1, FSD1L, GARIN6, CTXND1, ALMS1, KLHL25, UTS2B, PTCH1, CHST3,
NXPE4, NUAK1, SLC25A39P1, ZNF418, ALG10, MARCHF11, BTBD17, TMPRSS15, CDC42EP4, RGMB, TSHR, LRRTM4, ZIC1, HBB, TTC3P1, ZNF300, SLITRK2, PALD1, FABP7, AMER2, SYNE2, SORBS2, TRIM23, ERBB4, TAS2R13,
MTND4P32, DOCK4, MMP24, ZSCAN20, MID2, SPNS2, LUM, CDH24, STARD13, MAP2, NRCAM, CPNE4, GABRG2, NELL1, H2AC21, ZNF354C, ACSS3, NYNRIN, GNAL, PPFIA3, EPHA5, LAMP5, UHRF2P1, FSCN1P1, RIMBP2,
LMX1A, NTM, CEACAMP5, RIMS4, PURG, RGS17, MYEF2, RAPGEF5, SLC22A13, SH3GL2, BNIP3P10, UBE2V1P2, NCAM2, IGSF9B, EPHB2, GABRA1, CNPY1, SNAP25, CADPS2, ZDBF2, TEX15, UBE2Q2P16, KCNA4, SLC25A15P3, PRICKLE2,
ZNF75A, LHX5, PRDX3P4, KCNIP3, ZNF324B, TIMM9P1, EPS8, RYR2, CHODL, PCDHB7, ZNF717, H3C2, BMP2, PODXL2, ENPP7P12, P2RY12, TPTE2P5, RAG2, ZNF573, PTPRZ1, CHD7, BOC, RPL6P7, NGFR, C7orf57,
ADGRB1, TIGD1, RPS8P6, PIGUP1, RFPL1, CAMSAP2, PTCHD1, SYT4, TAS2R31, FEN1P1, TRIM43CP, CACNG7, BBS9, LRP2, CDH12P4, FLRT3, HMGB1P41, CPZ, ZNF334, TEX22, PCDHAC1, GPR173, CYP26A1, ST8SIA3, SRPK2P1,
SOX2, TRIL, FAP, GXYLT1P3, FGF11, KCNJ9, STMN2, PTF1A, HBA2, COL15A1, MALL, ROPN1, GXYLT1P4, DOCK3, SRRM1P3, SLF1, SCAND3P1, RHOV, TPMTP2, SYT11, NXPH2, ME3, HS3ST2, ZCCHC18, SOWAHB,
KIDINS220, IGFL3, LRRC4, GRM4, SMIM10L2A, ABCA8, SYBU, RPL7L1P10, RTL1, FSTL5, ATP8A2, APOA4, COL1A2, SACK1A, CDH5, GLDC, SESN3, PNPT1P1, SEMA7A, PTGDS, SI, PDC, HMCN1, TMEM74, XKR7,
PDE3A, ZNF680, NCAM1, PIN1P1, SPTBN2, ZBTB37, RELN, COX6CP10, NDUFAB1P1, ENOX1, ERVFRD-1, KCNC2, TBC1D30, SPARCL1, COX5BP3, TMEM178A, MSTN, ARL6, SCUBE2, GRID2, CACYBPP1, PANK3, KLHL13, ZNF491, CTXN2,
MS4A12, CBLIF, PCDHA3, NUDT12, ZNF81, ANKRD6, OR2D2, SYT7, NKAIN1, DGKI, ALB, GPR158, SACS, PARD3B, PCDHB19P, H4C8, PCDH17, H3-7, UNC5A, PLPPR4, SAMD11P1, HS3ST5, ZNF704, MTCO1P55, GAPDHP55,
MCF2L, PRTG, ANKS1B, PIK3C2G, ST8SIA1, H4C16, WNT11, TRHDE, CLCA4, SFRP4, TCF4, PLXNA2, MTCO2P15, SPHKAP, SPP1, SEMA5B, ST6GALNAC5, CA12, GPR26, ALK, AIMP1P1, CPEB4, SLC4A3, CDH8, OR9A2,
GRIA4, H3P4, CLEC3B, RNF112, GRM5, METTL21AP1, H2BC27P, FAM131B, ZEB1, PHB1P2, NRXN1, CADM2, H2BC7, B4GALNT2, GRIP1, ACHE, CBX5P1, CDK4P1, PTPN5, SAMD13, SBF1P1, PROP1, DPY19L2P1, SLC16A9, APLNR,
KCNH5, SCN1A, NFIB, RNF43, MYO3A, H3C8, WDR86, SLC1A6, DCHS1, ERC2, SLAIN1, TMSB15A, PLN, SHC3, CCDC175, KIAA1549, PKHD1, MTCL3, PRH2, SLC6A5, OR10AE1P, IRX5, ONECUT2, STK32B, SCAND3,
CNTN6, UNC5B, H2AC4, ZNF608, ZNF300P1, PCDHB18P, PDE6C, ZNF484, TAS2R43, BLTP1, WDR47, SLITRK4, IRGC, HLA-DPB2, HMGCLL1, PRDM13, LMTK3, PGBP, LIFR, SLC5A7, CYP7B1, SLC35F1, APOD, PHACTR2P1, KIT,
HAPLN1, KRTAP5-2, MAPK8IP2, RGS6, COL24A1, TATDN1P1, RNF152, PCDHA12, ZNF610, PRKG1, CNTNAP3P2, GAD2, GXYLT1P5, PCDH15, PCDH7, MTUS1, WNK2, SLCO1B7, OLIG2, CA8, ZIC4, GPER1, SLC6A11, POU3F2, CSRNP3,
ELAVL2, CEMIP, CDH22, BNIP3P8, IER5L, H2BC8, H4C10P, NOP56P2, ZNF29P, RPL13AP17, GCNT2P1, FOXO6, APBA2, TRPC1, GRIK2, GPRIN3, SRCIN1, YBX1P3, MAP2K6, EDNRB, CDK5R2, DIPK2A, NDP, FHOD3, SYP,
TAC1, EFCAB5, TAS2R64P, FLG, OTUD7A, CPNE9, KLHL11, CHAT, PCDHB12, PRCD, CLEC18B, AIG1P1, COL11A1, FABP7P1, MDGA2, GPM6B, CNTN1, ITPR1, TBX18, ANP32CP, EBF2, FKBP4P1, EPM2A, FMN2, CCDC110,
CDO1, PI15, PLPPR5, CELF5, STK33P1, MAGED4, KRT222, SOX21, TMEM151B, CATSPERQ, H2BC17, GPRASP2, ENPP7P1, PPP1R9A, OBSCN, GALNT15, B4GALNT4, KIF1B, FJX1, OR2L6P, TRPM3, SNCB, ADRA2C, RBM17P2, TMEM200C,
UNC13C, ZNF460, NIPA2P4, SOX11, LMBRD2, STXBP5L, SLC38A11, CCDC89, KCNMB4, SMIM45, ZNF805, H2AC11, CPE, XKR4, H4C14, CFL1P1, DNAH9, KRT18P6, FAM185A, FLNC, LAMA2, H2AC17, TBC1D19, SCN8A, ANO2,
CRYBB3, PLXNA4, USP17L2, EBF1, CHRNA4, RALGAPA1P1, HCN1, KRT18P51, IGSF22, ACTL6B, TRIM9, EGFR, P2RY1, TTLL7, PCDHA9, TAS2R20, DIRAS2, GATM, FAM201B, IGSF3, APOLD1, LGR6, MAPK9, LRRTM1, SFTPA2,
SLC1A1, OGN, BLTP3A, STOX2, PRELID1P3, CD5L, TNFRSF19, PSD, H2BC10, HECW1, MYRIP, SHF, LRRC3B, RNF113B, CLIP2, ZNF540, ISLR2, PDLIM3, CAMK2N2, SEPTIN3, ADGRB2, OTOP2, LYPD6, DEFB108B, B3GAT1,
FOXC1, ROPN1B, GFRA1, KCNIP4, RPRM, SLITRK6, PABPC5, TAFA5, IFIT1B, KRT8P24, PARM1, TRPC4, ADAM23, RPL12P24, EFR3B, ST6GAL2, SOX10, GPR17, COL22A1, ASIC2, POMK, BUB1, SGIP1, AGTR1, TENM1,
DPYSL3, TDRP, SDK1, KRT18P63, H4C11, SLITRK5, USP17L4, HIGD2B, SLC44A5, GPR79P, PCDHAC2, GFAP, TSPAN11, LHFPL3, ARHGAP42P2, H2AC12, SEPTIN14P12, DTX1, PHB1P13, WSCD1, NYAP1, PTPDC1, MTCYBP14, FCGBP, SEC14L2,
MCF2, SYT14, CTTNBP2, ARHGAP20, FOXN3P1, RANBP17, RHOU, PDZD4, PCSK9, HES7, SYT6, GUCA2A, PCDHGA12, RPSAP72, SEMA6D, NDST3, QSER1, KCNA1, FRMPD2, LRP2BP, HS3ST4, PPP1R8P1, H2AC13, VASH2, DIPK1C,
THSD1, FAM90A2P, PAPOLB, CCDC144CP, LDHAL6EP, USP17L7, TRBV26OR9-2, SHISA7, SCN3B, SAXO1, DMXL2, GREB1L, PTPRO, RIMS2, CLASP2, TNRC18P1, FCGR1A, LRRTM2, RPAP2, GPR85, CHD5, BRD7P4, TAOK1, PEG3, PPARGC1A,
TMEM63C, PPP2R2B, VCAM1, ZBED8, RPL12P20, H2BC9, WNT16, PRDX2P3, MATCAP2, NUDT13, ADGRB3, CDC42EP3P1, DUSP4, ADCYAP1R1, LRRIQ1, SLC22A23, CALB1, H4C15, PCDHGB1, GYPB, CCDC73, FCGR2A, ADAM22, PAK5, BARHL1,
PPFIA4, CXCL12, TMEM132B, ATP2B2, TUBB4A, DCHS2, TRO, BNIP3P24, ZSCAN31, PLEKHG6, MTND2P5, KRT19P2, CNGA3, ABCA5, KCND2, CCDC134, OLFM3, AQP4, ASPM, ASAP2, ASPNAT, H2AC20, CBLN1, CSMD3, DNM1P47,
DNAI1, GRIK5, CCDC85A, ACTG1P3, KIF3C, FAM110B, H2AC19, TNC, SYT9, CACNB4, HMGB3P14, NFIX, PPEF2, BCHE, ANOS1, UNCX, PCDHB16, NME5, ZSWIM5, CFAP43, GCM2, NALF1, LRRC37A4P, ATP2B3, SESTD1,
CRIPTOP6, PWWP2AP1, ZNF699, ATRNL1, PLCXD2, SEPTIN7P9, FAM169A, ALG1L2, KITLG, JPH4, GAB1, GTF3AP2, TMEFF1, ZNF772, PDE1C, UNC5D, CYP1B1, SSXP10, DNAH6, UNC5C, UNC13A, CHCHD4P5, MAPK4, CLXN, RASIP1,
SPINK7, DNAH10, PCDHA10, HMGN1P7, MAP6, KDR, PTPN20CP, TIMP4, TMEM170B, CDH20, TMEFF2, TMEM198, COL26A1, NRG2

Gene set: CEREBELLUM
